GO term: basolateral plasma membrane
Species: Mus musculus
Database: Gene Ontology annotations
Description: The region of the plasma membrane that includes the basal end and sides of the cell. Often used in reference to animal polarized epithelial membranes, where the basal membrane is the part attached to the extracellular matrix, or in plant cells, where the basal membrane is defined with respect to the zygotic axis.
Identifier: GO:0016323
Parent terms: is a plasma membrane region; part of basal plasma membrane
Aspect: cellular component
Evidence codes: EXP inferred from experiment; IBA biological aspect of ancestor; IDA direct assay; IEA electronic annotation; IGI genetic interaction; IMP mutant phenotype; ISO sequence orthology; ISS sequence or structural similarity; TAS traceable author statement

Genes annotated directly (150):
- Cxadr (coxsackie virus and adenovirus receptor): is active in, IBA | located in, IDA PMID:11316797; IEA; ISO
- Slc2a9 (solute carrier family 2 (facilitated glucose transporter), member 9): located in, EXP PMID:16293642; IDA PMID:25100214; IEA; ISO
- Gpihbp1 (GPI-anchored HDL-binding protein 1): located in, IDA PMID:20620994; IEA
- Slc40a1 (solute carrier family 40 (iron-regulated transporter), member 1): is active in, IBA; ISO | located in, EXP PMID:10693807; IGI with Bmp6 (part of duodenum) PMID:19252488; IEA; ISO
- Slc4a11 (solute carrier family 4, sodium bicarbonate transporter-like, member 11): is active in, IBA | located in, IDA PMID:23813972; ISS; IEA; ISO
- Map4k2 (mitogen-activated protein kinase kinase kinase kinase 2): located in, EXP PMID:8643544; IEA
- Aqp3 (aquaporin 3): is active in, IBA | located in, IDA (part of collecting duct) PMID:10322639; IDA (part of epithelial cell; part of renal tubule epithelium) PMID:15550389; EXP PMID:16641094; IDA PMID:21178974; 2 more
- Pianp (PILR alpha associated neural protein): located in, ISS; ISO
- Pdgfb (platelet derived growth factor subunit B): located in, ISS; ISO
- Kcnj16 (potassium inwardly-rectifying channel, subfamily J, member 16): located in, IDA (part of renal connecting tubule) PMID:20651251; IDA (part of cortical collecting duct) PMID:20651251; IDA (part of distal convoluted tubule) PMID:20651251; ISS; 2 more
- Slc5a3 (solute carrier family 5 (inositol transporters), member 3): located in, IDA PMID:24595108; IEA
- Slc9a1 (solute carrier family 9 (sodium/hydrogen exchanger), member 1): located in, TAS PMID:10666043; ISS; IEA; ISO
- Clcn2 (chloride channel, voltage-sensitive 2): located in, IDA PMID:16155254; EXP PMID:18801913; EXP PMID:22079595; IEA; 1 more
- Fxyd5 (FXYD domain-containing ion transport regulator 5): located in, EXP PMID:16148001; IEA
- Slc38a1 (solute carrier family 38, member 1): located in, IDA (part of choroid plexus epithelial cell) PMID:32046769
- Abca8b (ATP-binding cassette, sub-family A member 8b): located in, IDA PMID:29300488; IEA
- Atp6v1b1 (ATPase, H+ transporting, lysosomal V1 subunit B1): located in, IDA (part of collecting duct) PMID:14585495; IDA (part of collecting duct) PMID:16174750; IDA (part of renal intercalated cell) PMID:17898041; IDA PMID:23028982; 3 more
- Atp12a (ATPase, H+/K+ transporting, nongastric, alpha polypeptide): located in, IMP PMID:16525125
- Bsnd (barttin CLCNK type accessory beta subunit): is active in, IBA | located in, IDA PMID:11734858; IEA; ISO
- Abcc6 (ATP-binding cassette, sub-family C member 6): is active in, IBA | located in, IDA PMID:15888484; IEA; ISO
- Slc4a7 (solute carrier family 4, sodium bicarbonate cotransporter, member 7): is active in, IBA | located in, IDA PMID:16144965; IDA PMID:22586225; EXP PMID:23401617; IEA; 1 more
- Slc4a4 (solute carrier family 4 (anion exchanger), member 4): is active in, IBA | located in, IDA PMID:11171615; ISS; IEA; ISO
- Dsp (desmoplakin): located in, IDA (part of hepatocyte) PMID:12951053
- Kcnj10 (potassium inwardly-rectifying channel, subfamily J, member 10): located in, IDA (part of renal connecting tubule) PMID:20651251; IDA (part of cortical collecting duct) PMID:20651251; IDA (part of distal convoluted tubule) PMID:20651251; ISS; 2 more
- Cnnm4 (cyclin M4): located in, IDA (part of ameloblast) PMID:24339795; IDA (part of colon epithelial cell) PMID:24339795
- Lin7a (lin-7 homolog A, crumbs cell polarity complex component): is active in, IBA | located in, IDA PMID:12351654; IEA; ISO
- Ctnna2 (catenin alpha 2): located in, IDA (part of metanephros) PMID:9950951
- Slc6a12 (solute carrier family 6 (neurotransmitter transporter, betaine/GABA), member 12): located in, IDA (part of renal medulla) PMID:22071246; IEA
- Cdh17 (cadherin 17): located in, ISS (part of colon); ISO; IEA
- Slc22a22 (solute carrier family 22 (organic cation transporter), member 22): located in, IDA (part of renal proximal tubule) PMID:20448048; IEA
- Slc38a3 (solute carrier family 38, member 3): located in, EXP PMID:10716701; IEA; ISO
- Slc8a1 (solute carrier family 8 (sodium/calcium exchanger), member 1): located in, IDA (part of epithelial cell; part of renal connecting tubule) PMID:11423561
- Slc39a14 (solute carrier family 39 (zinc transporter), member 14): located in, EXP PMID:25428902; IDA PMID:28536273; IEA; ISO
- Slc22a8 (solute carrier family 22 (organic anion transporter), member 8): located in, EXP PMID:15944205; TAS; IEA; ISO
- Cdh2 (cadherin 2): located in, IDA (part of epithelium of epididymis) PMID:25512490
- Atp1a1 (ATPase, Na+/K+ transporting, alpha 1 polypeptide): located in, IDA (part of early embryo) PMID:22333836; IDA (part of renal tubule) PMID:8144700; ISS; IEA; 1 more
- Erbin (Erbb2 interacting protein): located in, IDA PMID:10878805; IEA; ISO
- Slco2b1 (solute carrier organic anion transporter family, member 2b1): is active in, IBA | located in, ISO
- Pkd2 (polycystin 2, transient receptor potential cation channel): located in, EXP PMID:10770959; EXP PMID:9568711; IEA; ISO
- Slc12a2 (solute carrier family 12, member 2): located in, IDA (part of epithelial cell) PMID:12040017; IDA PMID:12456807; ISS; IEA
- Cldn7 (claudin 7): located in, IDA (part of epithelial cell; part of jejunum) PMID:16651389; IDA (part of epithelial cell; part of duodenum) PMID:16651389; IDA (part of epithelial cell; part of colon) PMID:16651389; IDA (part of epithelial cell; part of ileum) PMID:16651389; 3 more
- Naip1 (NLR family, apoptosis inhibitory protein 1): located in, IDA PMID:16735463
- Slc4a8 (solute carrier family 4 (anion exchanger), member 8): is active in, IBA | located in, IDA PMID:30355950; IEA; ISO
- Atp7b (ATPase, copper transporting, beta polypeptide): colocalizes with, IEA; ISO | located in, ISO
- Slco1c1 (solute carrier organic anion transporter family, member 1c1): is active in, IBA | located in, IDA (part of choroid plexus epithelial cell) PMID:18687783; ISO; IEA
- Slc7a8 (solute carrier family 7 (cationic amino acid transporter, y+ system), member 8): located in, EXP PMID:10574970; IEA; ISO
- Slc26a5 (solute carrier family 26, member 5): located in, IDA PMID:12584604; ISO; IEA
- Epb41 (erythrocyte membrane protein band 4.1): located in, IDA PMID:23460639
- Epcam (epithelial cell adhesion molecule): is active in, IBA | located in, IEA; ISS PMID:18025791
- Msn (moesin): located in, IDA PMID:14625387
- Dstyk (dual serine/threonine and tyrosine protein kinase): located in, IDA PMID:23862974; IEA; ISO
- Cdh1 (cadherin 1): located in, IDA (part of trophectodermal cell; part of trophectoderm) PMID:15788452; IDA (part of cochlear inner hair cell) PMID:20016102; IDA (part of luminal epithelial cell of mammary gland) PMID:20089884; IDA (part of intestinal epithelial cell; part of intestine epithelium) PMID:20551175; 3 more
- Slc14a1 (solute carrier family 14 (urea transporter), member 1): located in, IDA PMID:15563580; IEA
- Slc22a1 (solute carrier family 22 (organic cation transporter), member 1): located in, IDA PMID:28942964; IEA; ISO
- Aqp4 (aquaporin 4): is active in, IBA | located in, IDA (part of epithelial cell; part of lung epithelium) PMID:10021464; IDA (part of brush border epithelial cell; part of proximal straight tubule of outer stripe of outer medulla) PMID:10662735; IDA (part of renal principal cell; part of collecting duct) PMID:10662735; EXP PMID:10915655; 7 more
- Stk39 (serine/threonine kinase 39): located in, IDA PMID:12386165
- Slc4a1 (solute carrier family 4 (anion exchanger), member 1): is active in, IBA | located in, IDA PMID:12388412; IDA PMID:16077082; ISS; IEA; 1 more
- Abcc4 (ATP-binding cassette, sub-family C member 4): is active in, IBA | located in, EXP PMID:12883481; IDA PMID:15314169; IEA; ISO | part of, IEA
- Abcc3 (ATP-binding cassette, sub-family C member 3): is active in, IBA | located in, IDA PMID:16225954; IEA; ISO
- Vsig1 (V-set and immunoglobulin domain containing 1): is active in, IBA | located in, IDA PMID:21991385
- Vamp8 (vesicle-associated membrane protein 8): located in, IDA (part of pancreatic acinar cell; part of pancreatic acinus) PMID:18535671
- Iqgap1 (IQ motif containing GTPase activating protein 1): located in, IDA PMID:35601831; IEA
- Atp6v0a4 (ATPase, H+ transporting, lysosomal V0 subunit A4): located in, EXP PMID:11495928; EXP PMID:11498539; IEA
- Enpp1 (ectonucleotide pyrophosphatase/phosphodiesterase 1): located in, EXP PMID:11598187; EXP PMID:15075217; IEA; ISO
- Sctr (secretin receptor): located in, EXP PMID:17283064; IEA
- Ezr (ezrin): located in, ISS; ISO
- Dlg1 (discs large MAGUK scaffold protein 1): is active in, IBA | located in, IDA (part of epithelial cell; part of colon epithelium) PMID:11238884; TAS PMID:12351654; IDA PMID:21920314; ISS; 2 more
- Slc16a8 (solute carrier family 16 (monocarboxylic acid transporters), member 8): is active in, IBA | located in, IDA PMID:11287345; IDA PMID:12601063; IEA; ISO
- Frmpd2 (FERM and PDZ domain containing 2): is active in, IBA | located in, IEA; ISO
- Slc14a2 (solute carrier family 14 (urea transporter), member 2): located in, IDA PMID:12217874; IEA
- Vangl2 (VANGL planar cell polarity 2): located in, IDA (part of comma-shaped body; part of podocyte) PMID:20534871
- Slc51a (solute carrier family 51, alpha subunit): is active in, IEA; ISO | located in, IDA (part of intestinal villus of ileum) PMID:16317684; IEA; ISO
- Ldlr (low density lipoprotein receptor): located in, IDA (part of hepatocyte; part of hepatic sinusoid) PMID:22848640; IDA (part of obsolete absorptive cell; part of ileum) PMID:22848640
- Trpc1 (transient receptor potential cation channel, subfamily C, member 1): located in, IMP PMID:17956991
- Slc16a7 (solute carrier family 16 (monocarboxylic acid transporters), member 7): is active in, IBA | located in, ISS; IEA
- Slc16a10 (solute carrier family 16 (monocarboxylic acid transporters), member 10): is active in, IBA | located in, IDA PMID:16245314; IEA; ISO
- Heph (hephaestin): is active in, ISS; ISO | located in, ISS; IEA; ISO
- Slc6a13 (solute carrier family 6 (neurotransmitter transporter, GABA), member 13): located in, IDA (part of proximal tubule) PMID:22896705; IEA
- Sptbn4 (spectrin beta, non-erythrocytic 4): located in, IDA PMID:35288568
- Slc26a11 (solute carrier family 26, member 11): located in, IDA PMID:21716257; IEA
- Cnnm2 (cyclin M2): located in, IDA (part of distal convoluted tubule) PMID:21397062; IDA (part of loop of Henle distal straight tubule) PMID:21397062; ISO; IEA
- Atp1b1 (ATPase, Na+/K+ transporting, beta 1 polypeptide): located in, IDA (part of blastoderm cell; part of trophectoderm) PMID:10837135; ISO; IEA
- Slc16a12 (solute carrier family 16 (monocarboxylic acid transporters), member 12): located in, IDA (part of proximal convoluted tubule) PMID:26376857; IEA; ISO
- Slc34a1 (solute carrier family 34 (sodium phosphate), member 1): located in, IDA (part of osteoclast) PMID:12606316
- Slc26a7 (solute carrier family 26, member 7): located in, IDA PMID:12736153; EXP PMID:16263805; EXP PMID:16524946; IDA PMID:19723628; 5 more
- Cldn19 (claudin 19): located in, IEA; ISO PMID:16427635
- Eppk1 (epiplakin 1): located in, EXP PMID:23599337; IEA
- Best2 (bestrophin 2): located in, IDA PMID:20407206; IEA; ISO
- Alpk2 (alpha-kinase 2): colocalizes with, ISS; IEA; ISO | located in, ISS; IEA
- Myo1d (myosin ID): located in, EXP PMID:20089841; ISS (part of intestinal villus); IEA; ISO
- Abcc5 (ATP-binding cassette, sub-family C member 5): is active in, IBA | located in, IDA PMID:24836561; ISS; IEA; ISO
- Slc9b2 (solute carrier family 9, subfamily B (NHA2, cation proton antiporter 2), member 2): located in, IDA PMID:20441802; IEA
- Slc2a1 (solute carrier family 2 (facilitated glucose transporter), member 1): is active in, IBA | located in, IDA PMID:11259273; IDA PMID:15975910; ISO; IEA
- Clcnka (chloride channel, voltage-sensitive Ka): located in, IDA (part of epithelial cell; part of nephron) PMID:11423561; IEA; ISO
- Cldn8 (claudin 8): located in, IDA (part of epithelial cell; part of colon) PMID:16651389; IDA (part of epithelial cell; part of ileum) PMID:16651389
- Slc29a4 (solute carrier family 29 (nucleoside transporters), member 4): located in, IDA (part of brain microvascular endothelial cell) PMID:26376205; ISO; IEA
- Slc51b (solute carrier family 51, beta subunit): is active in, IBA | located in, IDA (part of intestinal villus of ileum) PMID:16317684; IEA; ISO
- Scrib (scribbled planar cell polarity): is active in, IBA | located in, IDA (part of cochlear inner hair cell; part of organ of Corti) PMID:16687519; IDA (part of cochlear outer hair cell; part of organ of Corti) PMID:16687519; IDA (part of early embryo) PMID:22333836
- Aqp1 (aquaporin 1): located in, IDA PMID:16133142; ISO; IEA
- Abcc1 (ATP-binding cassette, sub-family C member 1): is active in, IBA | located in, ISS; IEA; ISO | part of, IEA
- Cd44 (CD44 antigen): is active in, IBA | located in, IDA (part of epithelial cell; part of small intestine epithelium) PMID:10027409; ISO
- Atp2c2 (ATPase, Ca++ transporting, type 2C, member 2): located in, EXP PMID:23840669; IEA
- Slco1a1 (solute carrier organic anion transporter family, member 1a1): is active in, IBA | located in, IDA PMID:12951053; ISS; IEA
- Slc4a10 (solute carrier family 4, sodium bicarbonate cotransporter-like, member 10): is active in, IBA | located in, IDA (part of epithelial cell; part of choroid plexus) PMID:14592810; IDA PMID:18061361; EXP PMID:18165320; IDA PMID:20541593; 3 more
- Slc9a4 (solute carrier family 9 (sodium/hydrogen exchanger), member 4): located in, EXP PMID:12493726; ISS; IEA; ISO
- Slc4a9 (solute carrier family 4, sodium bicarbonate cotransporter, member 9): is active in, IBA | located in, IDA PMID:12225984; IDA PMID:23610411; IEA; ISO
- Slc26a1 (solute carrier family 26 (sulfate transporter), member 1): located in, IDA PMID:20160351; IEA; ISO
- Cr1l (complement C3b/C4b receptor 1 like): is active in, IDA PMID:20675597
- Slc35g1 (solute carrier family 35, member G1): is active in, ISS; IEA; ISO | located in, IEA
- Slc43a2 (solute carrier family 43, member 2): located in, IDA PMID:25480797; IDA PMID:30379325; IEA
- Slc31a1 (solute carrier family 31, member 1): located in, IDA PMID:19144690; IEA
- Rab17 (RAB17, member RAS oncogene family): located in, IDA PMID:8486736
- Slc39a5 (solute carrier family 39 (metal ion transporter), member 5): located in, IDA PMID:15322118; IDA (part of endodermal cell) PMID:15358787; IDA (part of enterocyte) PMID:15358787; IDA (part of acinar cell) PMID:15358787; 2 more
- Cask (calcium/calmodulin dependent serine protein kinase): is active in, IBA | located in, IDA PMID:12351654; IDA (part of epithelial cell; part of metanephros) PMID:16105026; ISO; IEA
- Tjp1 (tight junction protein 1): located in, ISO PMID:16427635
- Clcnkb (chloride channel, voltage-sensitive Kb): located in, EXP PMID:27335120; IEA; ISO
- Slc4a2 (solute carrier family 4 (anion exchanger), member 2): is active in, IBA | located in, IDA PMID:12958022; IDA (part of epithelial cell; part of choroid plexus) PMID:14592810; IDA PMID:18971331; IDA PMID:21705333; 5 more
- Anxa2 (annexin A2): located in, IDA (part of obsolete absorptive cell; part of ileum) PMID:22848640
- Slc12a6 (solute carrier family 12, member 6): located in, IDA PMID:11246162; IDA PMID:16048901; IEA
- Cdh16 (cadherin 16): located in, IDA (part of nephron tubule epithelial cell) PMID:15023525
- Slc30a1 (solute carrier family 30 (zinc transporter), member 1): located in, IDA PMID:17101726; IDA PMID:39422023; ISS; IEA; 1 more
- Slc3a2 (solute carrier family 3 (activators of dibasic and neutral amino acid transport), member 2): is active in, IBA | located in, EXP PMID:10574970; IEA; ISO
- Calhm1 (calcium homeostasis modulator 1): located in, IDA PMID:30804437; IEA
- Itga6 (integrin alpha 6): located in, IDA (part of epithelial cell; part of rest of otocyst epithelium) PMID:11891657
- Pdzd11 (PDZ domain containing 11): is active in, IBA | located in, ISS; ISO
- Itga3 (integrin alpha 3): located in, IDA (part of epithelial cell; part of rest of otocyst epithelium) PMID:11891657; IDA (part of basal cell; part of cornea epithelium) PMID:7534781
- Aqp9 (aquaporin 9): is active in, IBA | located in, IMP PMID:23042941; IEA; ISO
- Atp2b1 (ATPase, Ca++ transporting, plasma membrane 1): located in, IDA PMID:23460639; IEA; ISO
- Gdpd2 (glycerophosphodiester phosphodiesterase domain containing 2): is active in, ISO
- Cftr (CF transmembrane conductance regulator): is active in, IBA | located in, ISO
- Cd300lg (CD300 molecule like family member G): located in, EXP PMID:16754720; IDA (part of capillary endothelium) PMID:16876123; IEA
- Otof (otoferlin): located in, EXP PMID:18287496; IEA
- Orai1 (ORAI calcium release-activated calcium modulator 1): located in, IDA PMID:23840669; IEA
- Slc8a2 (solute carrier family 8 (sodium/calcium exchanger), member 2): located in, EXP PMID:25498502; IEA
- Ca11 (carbonic anhydrase 11): is active in, IBA | located in, IDA PMID:12388412
- Rhbg (Rh family B glycoprotein): located in, IDA PMID:12388412; IDA PMID:12595489; IDA PMID:15798090; IDA PMID:16077082; 3 more
- Slc22a6 (solute carrier family 22 (organic anion transporter), member 6): located in, EXP PMID:10744714; EXP PMID:14979872; EXP PMID:15944205; ISS; 2 more
- Cadm1 (cell adhesion molecule 1): located in, IDA PMID:12826663
- Hpgd (hydroxyprostaglandin dehydrogenase 15 (NAD)): is active in, IBA | located in, IDA (part of renal proximal tubule) PMID:20448048
- Numb (NUMB endocytic adaptor protein): is active in, IBA | located in, IDA PMID:17589506
- Calhm3 (calcium homeostasis modulator 3): located in, IDA PMID:30804437; IEA
- Slc19a1 (solute carrier family 19 (folate transporter), member 1): is active in, IBA | located in, IEA; ISO
- Slc10a1 (solute carrier family 10 (sodium/bile acid cotransporter family), member 1): is active in, IBA | located in, ISS; ISO
- Slc46a1 (solute carrier family 46, member 1): is active in, IDA PMID:19074442; ISO | located in, IEA; ISO
- Egfr (epidermal growth factor receptor): located in, IDA (part of renal tubule) PMID:7723235; ISO; IEA
- Adcy8 (adenylate cyclase 8): located in, IDA PMID:14585998; IEA
- Stx4a (syntaxin 4A (placental)): located in, IDA PMID:18505797; ISO; IEA
- Ctnnb1 (catenin beta 1): located in, IDA (part of tracheal epithelial cell) PMID:12885771; IDA PMID:14625387; IDA (part of pancreas) PMID:15226261; IDA (part of epithelial cell; part of small intestine crypt of lieberkuhn) PMID:17671182; 6 more
- Llgl1 (LLGL1 scribble cell polarity complex component): located in, IDA (part of early embryo) PMID:22333836
- S100g (S100 calcium binding protein G): located in, IDA PMID:12205031

Genes annotated directly: located in, ISO; IEA (18):
Abca1, Adora1, Agtr1a, Atp2b4, Atp7a, Ca2, Ca9, Casr, Dag1, Erbb2, Fxyd2, Hcn1, Hsp90aa1, Lrp1, P2ry1, Slc22a5, Slc7a5, Stxbp3

Genes annotated directly: located in, ISO (53):
Adam9, Akap5, Ank2, Ank3, Ap2a1, Arrb1, Arrb2, Ca12, Ca14, Cav1, Cd1d1, Cd38, Cd46, Ceacam2, Cldn17, Ddr1, Entpd1, Gm2a, Grk2, Hcn4, Hjv, Hsp90ab1, Hspa1a, Hspa1b, Ide,
Kcnj4, Kcnn4, Mpz, P2ry2, P2ry4, P2ry6, Pcmt1, Pth1r, Ptk2, Rapgef4, Rasgrf1, Slc13a5, Slc1a3, Slc22a19, Slc22a21, Slc22a26, Slc22a27, Slc22a28, Slc22a29, Slc22a30, Slc26a6, Slc2a2, Slc47a2, Slc52a2, St14,
Stx2, Tek, Tgfbr1

Genes annotated directly: located in, ISS; IEA; ISO (35):
Abcc10, Ajap1, Aqp2, Aqp8, Atp1b3, Atp2b2, Best1, Bsg, Cd81, Chrm3, Cldn1, Dio1, Folr1, Fxyd4, Kcnc2, Kcnq1, Lepr, Myo1a, Nod1, Nod2, Plpp3, Slc16a6, Slc17a5, Slc22a2, Slc22a3,
Slc22a7, Slc29a1, Slc39a8, Slc41a1, Slc43a3, Slc7a7, Spef1, Tshr, Umod, Wasf2

Genes annotated directly: is active in, IBA | located in, ISS; IEA; ISO (7):
Slc29a2, Slco3a1, Slc16a1, C5ar1, Pdpn, Slc16a3, Slc4a5

Genes annotated directly: located in, IEA; ISO (23):
Palm, Tlr9, Marveld2, Lin7b, Slc47a1, Slc7a1, Erbb3, Tfrc, Trpc4, Slc13a3, Mlc1, Pkd1, Ndrg4, Nkd2, Erbb4, B4galt1, Flot1, Lpo, Slc6a9, Slc6a6, Slc23a2, Tgfa, Flot2

Genes annotated directly: is active in, IBA | located in, ISO; IEA (4):
- Mttp (microsomal triglyceride transfer protein)
- Rhcg (Rh family C glycoprotein)
- Slco1b2 (solute carrier organic anion transporter family, member 1b2)
- Slco4c1 (solute carrier organic anion transporter family, member 4C1)

Genes annotated directly: is active in, IBA (14):
Aqp7, C5ar2, Lrrc7, Slc16a5, Slco1a4, Slco1a5, Slco1a6, Slco1a7, Slco1a8, Slco2a1, Slco4a1, Slco5a1, Slco6c1, Tacstd2

Genes annotated directly: located in, IEA (6):
Gm1123, Lin7c, Map7, Megf11, Muc20, Prom2

Genes annotated directly: located in, ISS; IEA (4):
- Anxa1 (annexin A1)
- Aurka (aurora kinase A)
- Abca8a (ATP-binding cassette, sub-family A member 8a)
- Nedd9 (neural precursor cell expressed, developmentally down-regulated gene 9)

Shown not to apply (1):
- Abcb11 (ATP-binding cassette, sub-family B member 11): located in, ISS
